# regulation of exit from mitosis (GO:0007096)

Organism: Mus musculus
Source: miEAA, GO Annotations indirect mature

microRNAs (29):
mmu-miR-1195, mmu-miR-5114, mmu-miR-669f-3p, mmu-miR-466i-3p, mmu-miR-3572-3p, mmu-miR-362-3p, mmu-miR-340-5p, mmu-miR-495-3p, mmu-miR-467f, mmu-miR-124-3p, mmu-miR-489-3p, mmu-miR-150-5p, mmu-miR-466f-3p, mmu-miR-5127, mmu-miR-329-3p, mmu-miR-129-5p, mmu-miR-15a-5p, mmu-miR-9-5p, mmu-miR-1192, mmu-miR-222-3p, mmu-miR-145a-5p, mmu-miR-503-5p, mmu-miR-425-5p, mmu-miR-221-3p, mmu-miR-3089-5p,
mmu-miR-1906, mmu-miR-669n, mmu-miR-223-3p, mmu-miR-466l-3p
